# 2-hydroxychromene-2-carboxylate isomerase activity

Organism: Aspergillus nidulans FGSC A4
Source: Gene Ontology annotations
Aspect: molecular function
Evidence codes: IEA electronic annotation

Catalysis of the reaction: 2-hydroxychromene-2-carboxylate = (3E)-4-(2-hydroxyphenyl)-2-oxobut-3-enoate. (3E)-4-(2-hydroxyphenyl)-2-oxobut-3-enoate is also known as trans-o-hydroxybenzylidenepyruvate.

Genes annotated directly (1):
- ANIA_06936 (2-hydroxychromene-2-carboxylate isomerase): enables, IEA

Identifier: GO:0018845
Parent terms: is a intramolecular oxidoreductase activity
